microRNA set: MARK1
Species: Homo sapiens
Database: miEAA, NPInter mature

microRNAs (28):
- hsa-miR-10a-3p
- hsa-miR-126-3p
- hsa-miR-132-3p
- hsa-miR-141-3p
- hsa-miR-16-2-3p
- hsa-miR-188-3p
- hsa-miR-195-3p
- hsa-miR-200a-3p
- hsa-miR-210-3p
- hsa-miR-2113
- hsa-miR-212-3p
- hsa-miR-218-1-3p
- hsa-miR-23a-3p
- hsa-miR-23b-3p
- hsa-miR-299-3p
- hsa-miR-31-3p
- hsa-miR-3130-3p
- hsa-miR-33a-3p
- hsa-miR-33b-3p
- hsa-miR-4265
- hsa-miR-4275
- hsa-miR-4296
- hsa-miR-4322
- hsa-miR-545-3p
- hsa-miR-548n
- hsa-miR-586
- hsa-miR-656-3p
- hsa-miR-892a
